Organism: Homo sapiens
Source: Enrichr library DisGeNET
Set type: genes associated with a disease
Resource: https://www.disgenet.org

Genes (114):
AFG3L2, ALAS2, ANO10, APTX, AR, ATN1, ATXN1, ATXN10, ATXN1L, ATXN2, ATXN3, ATXN7, ATXN8OS, BEAN1, CACNA1A, CACNA1G, CANT1, CAPN1, CASP3, CAT, CCDC88C, CDK20, CDKL1, CIC, CNTN4,
CREBBP, CSF2, CWF19L1, EIF4E, ELOVL4, ELOVL5, EPHB2, ETV1, F13A1, FGF14, FGF21, FMR1, FMR1-IT1, FOXC1, FXN, GABPA, GFI1, GJB1, GRID2, GRM1, H2AX, HSPA5, HSPA8, HTT, IGFALS,
ITPR1, JPH3, KCNA1, KCNA3, KCNC3, KCND3, LAMC2, LRRK2, LY6E, MAPK1, MARK2, MIR144, MIR29A, MME, MT-ATP6, MT-ND4, NFAT5, NFE2L2, NOP56, NUP43, OGA, OPN1LW, PAG1, PARK7, PCBP4,
PDYN, PLA2G1B, PLA2G2A, PLA2G6, PLEKHG4, PNPLA6, PPP2R2B, PRKACG, PRKCG, PRKN, PSMC6, RBM17, RUBCN, SCA32, SCYL1, SNX14, SOD1, SPTBN2, ST8, STUB1, SUMF1, SYT14, TBP, TBPL1, TDP1,
TDP2, TGM6, TK2, TMEM240, TOP1, TRPC3, TSHZ1, TTBK2, TTPA, TWNK, TYRP1, UBA5, VWA3B, WWOX

Gene list: Ataxia, Spinocerebellar
